Organism: Caenorhabditis elegans
Source: Gene Ontology annotations
Aspect: biological process
Evidence codes: IBA biological aspect of ancestor; IEA electronic annotation

Genes annotated directly (2):
- ears-2: involved in, IEA; IBA
- ears-1 (glutamate--tRNA ligase): involved in, IEA; IBA

GO term: glutamyl-tRNA aminoacylation
The process of coupling glutamate to glutamyl-tRNA, catalyzed by glutamyl-tRNA synthetase. The glutamyl-tRNA synthetase is a class-I synthetase. The activated amino acid is transferred to the 2'-OH group of a glutamic acid-accetping tRNA. The 2'-O-aminoacyl-tRNA will ultimately migrate to the 3' position via transesterification.
Identifier: GO:0006424
Parent terms: is a tRNA aminoacylation for protein translation
